negative regulation of macrophage chemotaxis
Macaca mulatta, Gene Ontology annotations

Any process that decreases the rate, frequency or extent of macrophage chemotaxis. Macrophage chemotaxis is the movement of a macrophage in response to an external stimulus.

Identifier: GO:0010760
Parent terms: is a negative regulation of leukocyte chemotaxis; is a regulation of macrophage chemotaxis; is a negative regulation of macrophage migration
Regulates: negatively regulates macrophage chemotaxis
Aspect: biological process
Evidence codes: IEA electronic annotation

Genes annotated directly (2):
- C5 (complement C5): involved in, IEA
- STAP1 (signal transducing adaptor family member 1): involved in, IEA
